Organism: Mus musculus
Source: TFLink, small-scale evidence

Targets (2):
- Atoh1 (atonal bHLH transcription factor 1): inferred by curator [TRRUST]; PMID 20661473, 29087512
- Dll3 (delta like canonical Notch ligand 3): inferred by curator [TRRUST]; PMID 29087512, 19389376

Transcription factor: Neurog1 (neurogenin 1)
